Organism: Saccharomyces cerevisiae
Source: YeastEnrichr library GO Molecular Function 2018
Set type: genes annotated to a Gene Ontology molecular function

Genes (24):
VMA9, ADP1, VMA7, YKR104W, PXA1, AUS1, PDR11, PDR18, BPT1, NFT1, PDR5, ATM1, YOL075C, YBT1, BCS1, PDR15, SNQ2, VMR1, YCF1, STE6, YOR1, PXA2, PDR12, PDR10

Set: ATPase activity, coupled to transmembrane movement of substances (GO:0042626)
